Relations of Homo sapiens ANK1 in MSigDB transcription factor motif sets, through Pathway Commons

ANK1 has its expression controlled by HAND1; MYOD1; NHLH1; REPIN1; TCF3; TFAP4.